Organism: Homo sapiens
Source: ChEA3 tissue library, hematopoietic
Content: genes co-expressed with the factor in samples of this tissue

Co-expressed genes (300):
MORF4L1P5, XKRYP3, RP11-216P16.6, RP11-1148O4.1, AC011816.1, CA7, OR52X1P, ABITRAM, PLXNB3, RP11-534P19.1, CTD-2085J24.5, ADH1A, HCRT, RP11-113C12.4, TPCN2, IKZF5, RPL39P18, GAPDHS, RPL35P9, RPL17P2, MEI4, ZBTB2, CTAGE11P, EXPH5, BDP1P,
RP5-874C20.7, DUSP6, UBE2V1P2, TLN2, GNRH1, B3GALT4, RP11-390K5.1, PIP4P1, PLEKHM3, PRUNE1P1, AF146191.6, RPS10P27, RP11-459A10.1, RP11-778D9.4, RP11-496B10.1, OSTCP1, AC129492.1, STYXL1, TNFSF12-TNFSF13, IFT20, EIF2S3, MLLT10P2, AC098614.1, HOMER1, HNRNPA3P3,
ZMYM1, SUZ12, NDUFAF4, RPL7P6, FAM177B, SULT1C3, RP11-413E6.11, RP11-69L16.5, RINL, RPL7P47, TIMM23B, TAX1BP3, TPT1P1, RPS15AP40, RPS3AP43, SLC25A40, RPL35AP21, RP11-395C3.1, RP11-278J20.2, MKKS, RPS4XP2, AC004076.9, RP11-50D9.1, RPL5P9, NFU1,
QRSL1P2, RP11-832N8.1, EEF1A1P11, RPS3AP26, ULK4P3, RP1-278E11.3, EEF1A1P19, MAGIX, RP11-400K9.1, RP11-730G20.2, RPS3AP5, AC079250.1, CALU, RP11-355O1.7, AP000281.1, RP11-864I4.1, RP11-492M23.2, HNRNPCP4, HSFY1, AC005251.3, MRPL17, AC090602.2, PRELID3BP7, RP11-318G8.1, RPL7P23,
RPL23P11, RPL21P18, HNRNPCP2, ATF7IP2, GOLPH3L, RP11-100N21.1, RPL35P5, CTD-2073O6.1, RPL21P7, RPL5P20, DYNC2LI1, TMEM25, AC079248.1, EEF1A1P13, RPL21P33, CTD-2192J16.15, RPL5P3, MLLT10P1, RP11-118H4.1, RPL23AP2, LCN15, RP11-20O24.4, AC010468.1, C2orf68, RP11-130L8.3,
FBLN7, HNRNPA3P4, RPL7P9, RPS3AP6, RP11-621K7.1, ZBTB38, RPL7P44, RPL10P1, RPL34P27, VN1R1, EEF1A1P7, EIF4BP3, IGKV1OR9-2, RPL7P32, RPS3AP52, GJA9, EEF1A1P22, FBXL4, HNRNPLL, RP11-771F20.1, EEF1A1P9, MTREX, RP1-40G4P.1, RP11-175B9.3, RPL3P9,
RP11-16F15.2, C8orf44, RPL5P22, RP11-30K9.1, RPS4XP11, FRG2, SYNPO2L, EEF1A1P38, THRB, RPL21P119, RPL29P25, FBXO44, RPS10P5, RP11-615I16.1, RPL24P4, DSC1, RPL12P28, CHST6, RPL21P39, EEF1A1P8, EEF1A1P14, RPL7AP6, RP11-864G5.1, RP5-1106E3.1, RPL7P1,
RPS3AP49, USP25, AC092155.1, AC007969.4, RPL4P5, RP11-9E13.4, RPL7P33, EEF1A1P6, RPL23AP65, RP11-346J10.3, RPL7P26, ZNF519P3, SIM2, RP11-734J24.1, RPL26P19, RP1-22N22.1, SLC43A1, RP11-613M5.2, TRIM59, RPL3P7, RP11-564A8.4, RP11-592N21.1, AC010677.5, RPL23AP95, RP11-188P8.3,
C1QTNF6, RP11-851M3.1, RP11-267J23.1, AB019441.29, RP11-203F10.6, RPL7P59, EEF1A1P16, THEM4, AC006386.1, AC012005.1, CTD-2270N23.1, RPS15AP18, AC025750.5, FAM110C, RPL21P75, NDUFAF2, RP3-393E18.1, CCDC159, UPF3AP2, RP3-423B22.5, RP1-202I21.3, RP11-564H18.1, CYP3A137P, AC005042.1, AC006499.9,
AC007322.5, AC008622.1, AC008641.1, AC011380.1, AC012363.1, AC016734.1, AC018902.1, AC022210.1, AC026449.1, AC055866.1, AC069499.1, AC073130.2, AC091304.1, AC098784.1, AC104581.1, AC105009.1, AC126407.1, AL049872.1, AL138751.1, AL158839.1, AL356135.1, AP001888.1, CR759815.1, CR847794.1, CT476828.15,
CT476828.7, CT476828.8, CTD-2031P19.4, GU182354.5, GU182358.3, HCG19P, IGHD1-1, IGHD1-14, IGHD1-20, IGHD1-26, IGHD1-7, IGHD1OR15-1A, IGHD1OR15-1B, IGHD2-21, IGHD4-11, IGHD4-17, IGHD4-23, IGHD4-4, IGHD4OR15-4A, IGHD4OR15-4B, IGHD5-12, IGHD5-18, IGHD5-24, IGHD5-5, IGHD5OR15-5A,
IGHD5OR15-5B, IGHD6-13, IGHD6-19, IGHD6-25, IGHD6-6, IGHD7-27, IGHV1OR16-2, IGHVIII-22-2, KRT18P53, NMTRS-TGA3-1, RP1-66C13.2, RP11-145M9.2, RP11-157B13.10, RP11-23E10.5, RP11-324E6.8, RP11-395E19.5, RP11-432M8.4, RP11-435I10.6, RP11-467N20.8, RP11-552E4.4, RP6-166C19.17, RP6-166C19.18, RP6-166C19.20, RP6-166C19.23, RPL41P5

Transcription factor: ZNF415 (zinc finger protein 415)
